Osteoclasts
Mus musculus, PanglaoDB

Organ: Bone
Germ layer: Mesoderm

Canonical markers (47):
Tas1r3 Cd68 Itpr3 P2ry6 Esr1 Nrp2 Snx10 Cx3cr1 Serpinf1 Sost Ccl3 Ager Zbtb7a Oscar Trpv5 Itgb1 Pth1r Mmp9 Sema4d Itgb3 Egfl7 Grm8 Tnfrsf11a Spp1 Ctsk
Smad4 Thra Onecut1 Irak3 Itga2 Slc39a14 Rgs18 Ptpra Slc2a1 Ephb1 Itgb5 Dcstamp Casr Aqp9 Vdr Tnfrsf11b Hif1a Rab3b Kcnma1 Itgav Acp5 Efnb2
